Organism: Mus musculus
Source: PathWhiz, Enrichment Map gene sets
Note: members projected from human orthologs

Genes (7):
Adam17, Egfr, Erbb3, Erbb4, Nrg2, Prkca, Psen1

Pathway: g-Secretase Mediated ErbB4 Signalling Pathway
Identifier: PW090995
